# Fibroblast, Intestinal crypt, Intestinal tumour

Organism: Mus musculus
Source: CellMarker 2.0
Tissue: Intestinal crypt
Condition: Intestinal tumour

Marker genes (5):
- Cd34 (CD34 antigen): experiment (PMID 32322056)
- Col3a1 (collagen, type III, alpha 1): experiment (PMID 32322056)
- Col1a1 (collagen, type I, alpha 1): experiment (PMID 32322056)
- Sparc (secreted acidic cysteine rich glycoprotein): experiment (PMID 32322056)
- Has1 (hyaluronan synthase 1): experiment (PMID 32322056)

Cell Ontology: CL:0000057
Papers: Paracrine orchestration of intestinal tumorigenesis by a mesenchymal niche. Nature 2020 (PMID 32322056)
